Organism: Homo sapiens
Source: Harmonizome dataset DisGeNET Gene-Disease Associations
Set type: disease
Association: gene-disease associations curated from genetic association studies
Measurement: genetic association by data aggregation from genome-wide association and other genetic association studies

Genes (7):
- SOX9 (SRY-box transcription factor 9)
- DMRT1 (doublesex and mab-3 related transcription factor 1)
- NR5A1 (nuclear receptor subfamily 5 group A member 1)
- ESR2 (estrogen receptor 2)
- SRY (sex determining region Y)
- RSPO1 (R-spondin 1)
- SOX8 (SRY-box transcription factor 8)

Gene list: Ovotesticular Disorders Of Sex Development
Link: https://www.disgenet.org/browser/0/1/0/C2748895
